# agammaglobulinemia 7

Organism: Xenopus tropicalis
Source: Alliance of Genome Resources disease annotations
Evidence codes: IEA electronic annotation

An agammaglobulinemia that has material basis in homozygous mutation in the PIK3R1 gene on chromosome 5q13.

Associated genes (1):
- pik3r1 (phosphoinositide-3-kinase regulatory subunit 1): implicated via orthology, IEA based on PIK3R1 (Hsa)

Identifier: DOID:0081139
Synonyms: Agammaglobulinemia 7, Autosomal Recessive; AGAMMAGLOBULINEMIA, AUTOSOMAL RECESSIVE, DUE TO PIK3R1 DEFECT; AGM7
Parent terms: is a autosomal recessive disease; is a agammaglobulinemia
